dorsal fin lepidotrichium
Danio rerio, Alliance of Genome Resources curated wild-type expression

Lepidotrichium which is part of the dorsal fin.  Bony, bilaterally paired segmented dermal ossification extending distally from the endoskeletal supports.  They develop around actinotrichia as part of the dermal exoskeleton.

Identifier: ZFA:0001418
Synonyms: dorsal fin lepidotrichia; dorsal fin ray
Parent terms: is a lepidotrichium; part of dorsal fin skeleton
Child terms with annotated genes: branched dorsal fin ray (1)
Aspect: zebrafish anatomy

Genes expressed here (3):
- shha (sonic hedgehog signaling molecule a): (Larval:Days 21-29, RNA in situ) PMID:9753672
- dlx5a (distal-less homeobox 5a): (Juvenile:Days 30-44, RNA in situ) PMID:24858471
- bglap (bone gamma-carboxyglutamate protein): (Adult, immunohistochemistry) PMID:24821985

Further genes annotated to more specific terms (1):
- adamts9 (ADAM metallopeptidase with thrombospondin type 1 motif, 9)
